Adamts9
Mus musculus, miEAA, miRTarBase mature

microRNAs (12):
- mmu-miR-9-5p
- mmu-miR-181b-5p
- mmu-miR-377-3p
- mmu-miR-329-3p
- mmu-miR-467f
- mmu-miR-466i-3p
- mmu-miR-362-3p
- mmu-miR-181d-5p
- mmu-miR-669f-3p
- mmu-miR-181c-5p
- mmu-miR-466f-3p
- mmu-miR-181a-5p
